Compound: TENIPOSIDE
Species: Homo sapiens
Database: DGIdb

Targets (9):
- ABCB1 (ATP binding cassette subfamily B member 1): PharmGKB
- ABCC1 (ATP binding cassette subfamily C member 1 (ABCC1 blood group)): NCI
- BCL2 (BCL2 apoptosis regulator): NCI
- FAS (Fas cell surface death receptor): NCI
- H2AC25 (H2A clustered histone 25): NCI
- NOP2 (NOP2 nucleolar protein): NCI
- NUP50 (nucleoporin 50): PharmGKB
- TOP2A (DNA topoisomerase II alpha): inhibitor; ChEMBL, NCI, TEND, TTD, TdgClinicalTrial
- TOP2B (DNA topoisomerase II beta): inhibitor; ChEMBL
